CYP1B1-IN-1
Homo sapiens, Probes & Drugs

Targets (4):
- CEL (carboxyl ester lipase): biochemical pActivity 8.16
- CYP1A1 (cytochrome P450 family 1 subfamily A member 1): biochemical pActivity 8.28
- CYP1A2 (cytochrome P450 family 1 subfamily A member 2): biochemical pActivity 7.13
- CYP1B1 (cytochrome P450 family 1 subfamily B member 1): biochemical pActivity 9.31
